# mast cell differentiation

Organism: Rattus norvegicus
Source: Gene Ontology annotations
Aspect: biological process
Evidence codes: ISO sequence orthology

The process in which a relatively unspecialized myeloid precursor cell acquires the specialized features of a mast cell. A mast cell is a cell that is found in almost all tissues containing numerous basophilic granules and capable of releasing large amounts of histamine and heparin upon activation.

Genes annotated directly (2):
- Kit (KIT proto-oncogene receptor tyrosine kinase): involved in, ISO
- Gata3 (GATA binding protein 3): acts upstream of or within, ISO

Identifier: GO:0060374
Parent terms: is a myeloid leukocyte differentiation
